Organism: Homo sapiens
Source: DISEASES (Jensen lab), knowledge channel; confidence from 1 to 5
Further genes annotated only to more specific terms: 606

Genes annotated directly (8):
- ACTG1 (actin gamma 1): confidence 2, AmyCo | confidence 5, MedlinePlus
- LGALS7 (galectin 7): confidence 2, AmyCo
- KRT1 (keratin 1): confidence 2, AmyCo
- KRT14 (keratin 14): confidence 2, AmyCo | confidence 5, MedlinePlus
- SAA1 (serum amyloid A1): confidence 4, AmyCo
- SAA2 (serum amyloid A2): confidence 4, AmyCo
- KRT5 (keratin 5): confidence 2, AmyCo
- ACTB (actin beta): confidence 2, AmyCo | confidence 5, MedlinePlus

Genes annotated directly: confidence 5, MedlinePlus (409):
ERCC1, TBC1D24, KMT2D, PSMB8, SMARCC2, ALPL, B3GLCT, CDKN1B, EZH2, FBN1, PAX2, KRT6B, KAT6B, ELN, COLEC11, SMARCA4, TBL2, GJA1, UBE3A, LEP, EPG5, IRF6, KIAA0586, UBA1, RAD21,
CASK, BLM, CLPP, STX1A, MYCN, TAAR1, HNRNPA2B1, PAFAH1B1, MED12, TMEM231, SEC23B, TMEM270, CLDN4, TPM2, ARSL, CFAP57, BUB1B, HOXA13, GJB2, CHRNG, RFC2, DHODH, GDF6, CDH1, KATNIP,
AKT1, ALX1, H19, ALMS1, MEN1, FOXC2, NSUN5, hsa-miR-590-5p, METTL27, DNAH10, SLC24A5, FGF8, IDH1, XPC, SMOC1, ALDH3A2, BUD23, HRAS, SOX2, CPLANE1, RPS6KA3, ANKRD11, MYLK, SETBP1, KCNK9,
COL2A1, GRIP1, HARS2, DISP1, FMR1, ALX4, ORC6, SCN9A, MAP2K1, TBXAS1, ZNF423, TTC21B, LMX1B, ORC1, CEP120, COL11A1, WWP1, FZD9, GHR, EDAR, TGFB2, KCTD1, TMCO1, TRPS1, TCOF1,
RAC3, GTF2IRD2, TCTN2, NIPBL, PIGA, FZD2, RAB3GAP2, INSR, CEP57, PAX3, LRP5, CARS1, ACTA1, CUL7, DVL3, PIK3R1, MMP14, GTF2E2, TARS1, ROR2, CRIPTO, HARS1, USH1C, KANSL1, HTR2A,
CC2D2A, EYA1, ARID2, BRAF, LZTR1, TMEM216, NRAS, HCCS, SMARCA2, RBPJ, TBX5, CLCF1, TRAPPC11, ESCO2, DCT, TRIP13, TMEM107, PHF21A, WAS, IFT122, KRT17, SLC45A2, C2CD3, SIL1, NCF1,
CHRNA1, SUFU, LRMDA, LEMD3, BCS1L, A2ML1, CHRND, RBM8A, SLC26A4, DDX11, GLI3, TMEM237, HSD17B4, ARID1A, RSPO2, WNT5A, SOS1, CACNA1C, FOXL2, FLNB, SMARCE1, PTPN11, AAAS, CLDN3, IFT43,
SPEF2, KRT6C, CDT1, WHRN, U7, RPGR, LAT2, GPC4, EMG1, MARS1, RECQL4, CRK, WFS1, AADAC, NODAL, LMOD1, POLR3A, IKBKG, KRT6A, EDA, RRAS, POLR1D, ARHGAP31, MID1, SMARCB1,
OTX2, SLITRK6, TXNL4A, PIK3CA, SPECC1L, TGFBR1, TP63, ARL13B, NOTCH3, CISD2, GTF2IRD1, TREM2, USH1G, PRKAR1A, TCTN1, GTF2I, LMNA, MIR17HG, MYH11, SDHC, DCTN1, FLNA, CLIP2, ABCB7, FGD1,
SOX11, KDM6A, MT-TS1, RAPSN, HSPG2, TYROBP, NDP, NOD2, SGO1, MITF, ADRB2, COL11A2, SIX1, KLLN, SOX4, DCAF17, DOCK6, HPSE2, CEP104, NXN, COLEC10, TGFB3, RASA2, CSPP1, CDC6,
WNT10A, RAB3GAP1, SP110, EBP, SBDS, EDN3, VPS13B, ZEB2, B9D2, SOX10, YWHAE, WRN, HNRNPA1, HDAC8, SALL4, VCP, SLC16A2, PDE6D, PORCN, GJB6, ALX3, CEP41, RPGRIP1L, EIF4H, SATB2,
PLG, IDH2, MASP1, EXT2, HESX1, GDF3, SOS2, DNAJC21, ADAMTS10, WNT3, FREM2, OCA2, PCDH15, PTEN, GPC3, POC1B, NF1, OFD1, NOTCH1, LARS2, MLXIPL, B9D1, TWNK, UPF3B, SRP54,
NF2, RAB18, EOGT, SLC6A4, RIT1, CCDC8, COMT, TSC2, CHD7, EHMT1, SMC3, TRIM50, FOXH1, FKBP6, EDARADD, CRLF1, COL9A3, CFAP54, SRCAP, GTF2H5, TYR, ARID1B, DICER1, TFAP2A, EP300,
FRAS1, MAP2K2, RMRP, TMEM138, SMAD3, NSDHL, LRP2, PNPLA6, CREBBP, RNF113A, SDHD, MYO7A, KCNQ1OT1, TBC1D20, EVC2, MC1R, TCTN3, AHI1, OCRL, CFAP221, SPRED1, ABHD11, EFTUD2, SALL1, SLC29A3,
WDR35, RAF1, SMC1A, TCF4, CIB2, EFL1, SOX3, GRHL3, INPP5E, OBSL1, WT1, DPF2, TUBB4B, ORC4, FTL, RET, AANAT, KRAS, EVC, ASXL1, VPS37D, CDKN1C, EDNRB, SDHB, TYRP1,
BRD4, MYO18B, TSC1, EXT1, KRT16, SIX5, AARS1, NFKBIA, LYST, LORICRIN, EFNB1, ACTG2, TBX1, IGF2, MPLKIP, TPM3, ITPR1, CFTR, IQCB1, SLC19A2, MEOX1, POLR1C, NBN, NSD1, GNAS,
CTNND2, DLL4, CTNND1, DVL1, DDB2, HINT1, GMPPA, COL9A2, DNAJC30

Genes annotated directly: confidence 5, MedlinePlus | confidence 4, UniProtKB-KW (121):
ADAR, ADGRV1, AGPS, AP3B1, ARL6, BAZ1B, BBS1, BBS10, BBS12, BBS2, BBS4, BBS5, BBS7, BBS9, BCL7B, BLOC1S3, BLOC1S6, CCDC39, CCDC40, CCNO, CDH23, CEP290, CFAP298, CFAP300, CFAP74,
CHEK2, CLRN1, COL4A3, COL4A4, COL4A5, COL9A1, DAW1, DNAAF1, DNAAF2, DNAAF3, DNAAF4, DNAAF5, DNAAF6, DNAH1, DNAH11, DNAH5, DNAH7, DNAH9, DNAI1, DNAI2, DNAJB13, DNAL1, DRC1, DRC2, DRC4,
DTNBP1, EPCAM, ERCC2, ERCC3, ERCC4, ERCC5, ERCC6, ERCC8, FGF10, FGFR2, FGFR3, FOXJ1, GAS2L2, GLI2, GNPAT, HPS1, HPS3, HPS4, HPS5, HPS6, HYDIN, IFIH1, IFT172, IFT74, KIF7,
LIMK1, LRRC56, LSM11, MCIDAS, MKKS, MKS1, MLH1, MSH2, MSH6, NEK10, NME5, NME8, NPHP1, NPHP4, PEX7, PMS2, POLH, PTCH1, RNASEH2A, RNASEH2B, RNASEH2C, RSPH1, RSPH3, RSPH4A, RSPH9,
SAMHD1, SDCCAG8, SHH, SIX3, SNAI2, SPAG1, STK36, TGFBR2, TGIF1, TMEM67, TP53, TP73, TREX1, TRIM32, TTC12, TTC8, USH2A, WDR19, XPA, ZIC2, ZMYND10

Genes annotated directly: confidence 4, UniProtKB-KW (31):
ACSL4, AMMECR1, AP3D1, BBIP1, BLOC1S5, BRWD1, CCDC28B, CDKN2A, CDON, CENPF, CFAP418, CLXN, CNOT1, DNAAF11, DNAAF19, FGFR1, IFT27, KCNE5, LOXL3, LZTFL1, MLH3, MYH9, ODAD1, ODAD2, ODAD3,
ODAD4, PEX5, PLCH1, PMS1, STAG2, WDPCP

Term: syndrome
A disease characterized by a group of signs and symptoms that occur together and characterize a particular abnormality.
Identifier: DOID:225
Synonyms: symptom cluster; symptom clusters; syndromes
Parent terms: is a disease
Child terms with annotated genes: restless legs syndrome (6); Stevens-Johnson syndrome (1); xeroderma pigmentosum (9); Frasier syndrome (1); Usher syndrome (11); Gitelman syndrome (2); Brugada syndrome (16); Donohue syndrome (1); Carney complex (1); Alstrom syndrome (1); Netherton syndrome (1); Weill-Marchesani syndrome (2); Barth syndrome (1); Liddle syndrome (2); Gamstorp-Wohlfart syndrome (1); visceral heterotaxy (28); Walker-Warburg syndrome (13); orofacial cleft (12); Senior-Loken syndrome (6); asphyxiating thoracic dystrophy (11); triple-A syndrome (3); Aicardi-Goutieres syndrome (9); Allan-Herndon-Dudley syndrome (1); oculocutaneous albinism (21); arterial tortuosity syndrome (1); Arts syndrome (1); Baller-Gerold syndrome (1); Bart-Pumphrey syndrome (1); Beare-Stevenson cutis gyrata syndrome (1); Birk-Barel syndrome (1); Bjornstad syndrome (1); Bowen-Conradi syndrome (1); branchiooculofacial syndrome (1); electroclinical syndrome (59); infancy electroclinical syndrome (1); ornithine translocase deficiency (1); deafness-dystonia-optic neuronopathy syndrome (1); short QT syndrome (4); cerebral creatine deficiency syndrome (3); urofacial syndrome (1); CHARGE syndrome (1); Perrault syndrome (5); inclusion body myopathy with Paget disease of bone and frontotemporal dementia (3); IMAGe syndrome (1); Townes-Brocks syndrome (1); myelodysplastic syndrome (7); Omenn syndrome (6); seasonal affective disorder (7); Maffucci syndrome (2); 3MC syndrome (3); Adams-Oliver syndrome (6); Baraitser-Winter syndrome (2); Carpenter syndrome (2); Van der Woude syndrome (2); UV-sensitive syndrome (3); 3-M syndrome (3); MASA syndrome (1); Simpson-Golabi-Behmel syndrome type 1 (4); Robinow syndrome (8); peeling skin syndrome (1)
